CRMP1 (Homo sapiens): relations recorded in curated interaction databases

CRMP1 interacts with ABCA10 (HPRD) [PMID 16169070]; AGR2 (IntAct/BioGRID/HPRD) [PMID 16169070]; ALDH2 (IntAct/BioGRID/HPRD) [PMID 16169070]; AMFR (IntAct/BioGRID) [PMID 21900206]; ANXA7 (IntAct/BioGRID) [PMID 21900206]; AP3M1 (IntAct/BioGRID) [PMID 25416956, 32296183]; ARFGAP1 (IntAct/BioGRID) [PMID 28514442, 33961781]; ARL15 (IntAct/BioGRID/HPRD) [PMID 16169070]; ARMC1 (IntAct/BioGRID) [PMID 26186194, 28514442, 33961781]; ATP6V1B2 (BioGRID) [PMID 22863883]; AXIN1 (IntAct/BioGRID/HPRD) [PMID 16169070]; BDNF (IntAct) [PMID 32814053]; BID (IntAct/BioGRID) [PMID 21900206]; BTBD2 (IntAct/BioGRID/HPRD) [PMID 16169070]; CACNA1A (IntAct/BioGRID) [PMID 21078624]; CBL (BioGRID) [PMID 36470425]; CCDC106 (IntAct/BioGRID/HPRD) [PMID 16169070]; CCDC6 (BioGRID) [PMID 35384245]; CCL18 (IntAct/BioGRID/HPRD) [PMID 16169070]; CCP110 (IntAct) [PMID 35709258]; CCT7 (IntAct/BioGRID/HPRD) [PMID 16169070]; CDCA8 (IntAct/BioGRID) [PMID 26186194, 28514442, 33961781]; CDK5RAP2 (IntAct/BioGRID/HPRD) [PMID 16169070]; CDK5RAP3 (IntAct/BioGRID/HPRD) [PMID 16169070]; CFDP1 (HPRD) [PMID 16169070].
CRMP1 interacts with CNN3 (BioGRID) [PMID 33961781]; CORO1B (BioGRID) [PMID 22863883]; CRYAB (IntAct) [PMID 32814053]; CUL1 (BioGRID) [PMID 22863883]; DDX18 (IntAct/HPRD) [PMID 16169070]; DGUOK (IntAct/BioGRID) [PMID 26186194, 28514442, 33961781]; DISC1 (BioGRID) [PMID 22798627]; DNAAF2 (IntAct/BioGRID) [PMID 26186194, 28514442, 33961781]; DNAJB11 (IntAct/BioGRID) [PMID 21900206]; DNAJB4 (BioGRID) [PMID 22863883]; DPYSL2 (IntAct/BioGRID/HPRD) [PMID 12482610, 21900206, 24722188, 32296183]; DPYSL3 (IntAct/BioGRID) [PMID 25416956, 28514442, 32296183, 33961781]; DPYSL4 (BioGRID) [PMID 33961781]; DUSP4 (IntAct/BioGRID) [PMID 21900206]; EEF1D (IntAct/BioGRID/HPRD) [PMID 16169070]; EIF2S2 (IntAct/BioGRID/HPRD) [PMID 16169070]; EIF4EBP1 (BioGRID) [PMID 33961781]; EPN1 (IntAct/BioGRID/HPRD) [PMID 16169070]; EXOSC8 (IntAct/BioGRID) [PMID 24722188]; FAS (IntAct/BioGRID/HPRD) [PMID 16169070]; FGFR1 (IntAct/BioGRID) [PMID 35384245]; FMR1 (IntAct) [PMID 31413325]; FTH1 (IntAct/BioGRID/HPRD) [PMID 16169070]; FUBP1 (IntAct/BioGRID) [PMID 16169070]; FXR1 (IntAct/BioGRID/HPRD) [PMID 16169070].
CRMP1 interacts with GAPDH (IntAct) [PMID 32814053]; GNE (HPRD) [PMID 17118363]; GOLGA2 (IntAct/BioGRID) [PMID 24722188]; GPM6A (BioGRID) [PMID 33961781]; HAX1 (IntAct/BioGRID) [PMID 26186194, 28514442, 33961781]; HDHD2 (HPRD) [PMID 16169070]; HGS (BioGRID) [PMID 19019082]; HMGB1 (IntAct/BioGRID/HPRD) [PMID 16169070]; HNRNPH1 (IntAct/BioGRID/HPRD) [PMID 16169070]; HNRNPH3 (IntAct/BioGRID/HPRD) [PMID 16169070]; HNRNPUL1 (IntAct/BioGRID) [PMID 16169070]; HSP90AA1 (IntAct) [PMID 32814053]; HSPA4 (BioGRID) [PMID 22863883]; HSPE1 (IntAct/BioGRID/HPRD) [PMID 16169070]; HTT (BIND/IntAct/BioGRID/HPRD) [PMID 15383276, 32814053]; IFITM3 (BioGRID) [PMID 34709727]; IL33 (IntAct/HPRD) [PMID 16169070]; INS (BioGRID) [PMID 32457219]; JMJD6 (BioGRID) [PMID 22863883]; KLHL20 (IntAct/BioGRID/HPRD) [PMID 16169070]; KRT17 (BioGRID) [PMID 29859926]; LRRC1 (IntAct/BioGRID/HPRD) [PMID 16169070]; LRRK2 (BioGRID) [PMID 25854701]; LSM2 (IntAct/BioGRID/HPRD) [PMID 16169070]; MAP3K20 (IntAct/BioGRID) [PMID 21900206].
CRMP1 interacts with MAPK8IP2 (IntAct/BioGRID) [PMID 21900206]; MAPT (IntAct) [PMID 35063084]; MCM3AP (IntAct/HPRD) [PMID 16169070]; MOB4 (IntAct/BioGRID) [PMID 16169070]; MRPS12 (IntAct/BioGRID/HPRD) [PMID 16169070]; NAT9 (IntAct/BioGRID/HPRD) [PMID 16169070]; NDUFV2 (IntAct/BioGRID/HPRD) [PMID 16169070]; NTRK1 (BioGRID) [PMID 25921289]; NUFIP1 (IntAct/BioGRID) [PMID 26186194, 28514442, 33961781]; NVL (IntAct/BioGRID/HPRD) [PMID 16169070]; OTUD6B (BioGRID) [PMID 22863883]; PAFAH1B3 (IntAct/BioGRID/HPRD) [PMID 16169070]; PAGE2B (BioGRID) [PMID 33961781]; PARVA (BioGRID) [PMID 22863883]; PCM1 (BioGRID) [PMID 35384245]; PFN1 (IntAct/BioGRID/HPRD) [PMID 16169070]; PITHD1 (IntAct/BioGRID) [PMID 28514442, 33961781]; PLA2G2A (IntAct/HPRD) [PMID 16169070]; PLEKHA4 (BioGRID) [PMID 31091453]; PMF1 (IntAct/BioGRID/HPRD) [PMID 16169070]; POLR2A (BioGRID) [PMID 33961781]; PPP1R8 (IntAct/BioGRID/HPRD) [PMID 16169070]; PPT1 (BioGRID) [PMID 25865307, 26217791]; PSMD11 (IntAct/BioGRID/HPRD) [PMID 16169070]; RACK1 (IntAct/BioGRID) [PMID 32296183].
CRMP1 interacts with RBM39 (BioGRID) [PMID 28302793]; RET (IntAct/BioGRID) [PMID 35384245]; RGL2 (IntAct/BioGRID/HPRD) [PMID 16169070]; RGS2 (IntAct/BioGRID) [PMID 21900206]; ROCK1 (HPRD) [PMID 12482610]; RPA2 (IntAct/BioGRID/HPRD) [PMID 16169070]; RPS27A (BioGRID) [PMID 30021884]; RPS6KA5 (IntAct/BioGRID) [PMID 21900206]; RRP7A (IntAct/BioGRID) [PMID 26186194, 28514442, 33961781]; RSPH1 (IntAct) [PMID 35914814]; RTN4 (IntAct/BioGRID/HPRD) [PMID 16169070]; SAT1 (IntAct/BioGRID/HPRD) [PMID 16169070]; SEC24C (BioGRID) [PMID 22863883]; SEPHS1 (IntAct/BioGRID/HPRD) [PMID 16169070]; SERPINB9 (IntAct/BioGRID/HPRD) [PMID 16169070]; SLC25A13 (HPRD) [PMID 16169070]; SMPD3 (IntAct) [PMID 16169070]; SNRPG (IntAct/BioGRID/HPRD) [PMID 16169070]; SPDL1 (BioGRID) [PMID 30258100]; SPRY2 (IntAct/BioGRID) [PMID 21900206]; SRC (IntAct/BioGRID) [PMID 21900206]; SWAP70 (BioGRID) [PMID 22863883]; TFG (IntAct/BioGRID/HPRD) [PMID 16169070]; TK1 (IntAct/BioGRID/HPRD) [PMID 16169070, 21900206]; TOM1 (BioGRID) [PMID 33961781].
CRMP1 interacts with TRIM67 (BioGRID) [PMID 36215168]; TRIP13 (IntAct/BioGRID/HPRD) [PMID 16169070]; TSC22D1 (IntAct/BioGRID) [PMID 21900206]; TTLL6 (BioGRID) [PMID 33961781]; TUBA1A (IntAct/BioGRID) [PMID 29568061]; TUBB (BioGRID) [PMID 34079125]; UBA5 (IntAct/BioGRID) [PMID 28514442, 33961781]; UBA52 (IntAct/BioGRID) [PMID 30021884]; UBB (BioGRID) [PMID 30021884]; UBC (BioGRID) [PMID 30021884]; UBE2A (IntAct/BioGRID) [PMID 21900206]; UBE2B (IntAct/BioGRID/HPRD) [PMID 16169070]; VCL (BioGRID) [PMID 34079125]; VCP (IntAct/BioGRID) [PMID 21900206]; VIM (BIND/IntAct/BioGRID/HPRD) [PMID 15383276, 21900206]; XAGE3 (BioGRID) [PMID 33961781]; YAE1 (IntAct/BioGRID) [PMID 21900206]; ZNF24 (IntAct/BioGRID/HPRD) [PMID 16169070].
CRMP1 is in a complex with MICAL1 (CORUM) [PMID 18305261]; PLXNA1 (CORUM) [PMID 18305261].